# ZFP41 (ZFP41 zinc finger protein)

Organism: Homo sapiens
Source: ChEA3 tissue library, muscle
Content: genes co-expressed with the factor in samples of this tissue

Co-expressed genes (300):
ZSWIM8, WDR81, PPP1R9B, ZBTB45, RIPOR1, RP11-274B21.12, PDPK1, SPDYE15, SPNS1, CLCN7, PRRT3, CFAP410, MGRN1, NAA60, WDR24, ZSWIM9, MROH1, CIC, BAHD1, TEPSIN, ZNF316, OGFOD2, PLA2G15, SELENON, PDPK2P,
BCL9L, ZNF598, ARMC5, AC027682.1, MNT, TMEM184B, AC004840.8, C6orf47, RAB1B, GPAA1, HGS, ALG12, RP11-274B21.2, ALX3, RAET1G, PYY2, SRCAP, RGP1, GRAMD1A, TECPR2, CTNS, MC1R, SERHL2, GFER, ATG101,
TGFBR3L, PRR12, ZDHHC8, MICE, E2F4, KCNK4, AC023908.1, DLGAP4, CENPBD1P, SULT1A3, RP11-274B21.3, RP11-384K6.6, KRT18P34, VPS9D1, ZNF205, GLYCTK, DAGLA, CRAMP1, GFOD3P, SLC45A4, NUCB1, TECPR1, PTPN23, RP11-10K17.3, RP11-106M3.2,
LLNLF-173C4.1, RP11-182J1.14, AC130709.1, TIRAP, THTPA, RNF166, SLC25A1P5, JMJD8, CELF6, MAP1S, KCTD21, RP11-763B22.3, STRIP1, GS1-259H13.13, GBGT1, SYVN1, AC213203.1, NUMA1, RP11-81A22.5, RAB44, RP11-248C1.3, NEURL4, MBLAC1, FAM86FP, RP11-903H12.5,
MRPS2, GNA11, RP11-211N8.3, C1QTNF9B, ASB6, AGAP10P, CSPG4P10, RP11-495P10.9, ABHD16A, SPHK2, RP11-475I24.9, LMF1, GRIFIN, RP11-119D9.4, PLPPR2, GLUD1P3, SULT1A2, SCAF1, H3P4, AC243587.1, HMGN2P5, LA16C-306E5.2, PIP5K1C, GAPDHS, BEND3P3,
DEF8, AP2A1, TUBA3D, DRC11L, ZBTB4, AC241585.1, IFITM4P, CAPN15, RP11-123K3.4, MIPEPP3, VPS11, PCNX3, SETD1B, ZBTB32, PTCHD3P1, RP11-723O4.3, RNF26, LINC02881, KCTD11, RPSAP41, ZFTA, C20orf204, PHRF1, AC090958.5, ASMTL,
DGKQ, PKD1, RP11-453E17.3, OVCA2, RBCK1, RAB40AL, CDK3, FBXL9P, TMEM256-PLSCR3, HLA-J, GLI4, NRN1L, SPDYE18, DEFB109D, ATE1OSP, ZBTB45P1, RP5-1061H20.3, KIF28P, AC007389.1, RP11-104G3.2, AC010642.2, RP11-77K12.5, TEN1, AC018804.6, CRTC1,
KDM8, RAB11FIP5, OR6E1P, SLX1B, NCOR2, RP11-508N22.9, NOL12, CLPTM1, CSPG4P5, AC009120.3, AC005779.2, TOLLIP, OR52V1P, RP11-145E5.5, FBRS, PFN1P4, MED15, AC093724.2, AC138969.4, RP4-614O4.11, AL365273.1, PFN1P3, POMT1, TMEM265, PCED1B,
RP11-55J15.2, RIOX1, SLX4, RP11-369J21.13, CDIPTOSP, SMURF2P1, GHRL, RP11-50E11.2, TMEM61, RP3-465N24.5, RP11-697N18.3, RP11-141C7.5, SLX1A, RP11-15B24.3, RP11-69H7.2, WHR1B, ZFP92, TP53TG3D, GPAA1P2, GABARAPL1, RP11-885B4.2, IGHE, GPR146, OR7E101P, SPRN,
RP11-401E5.2, TMEM139, PGBD4P3, RP11-402G3.5, RP11-266K4.1, PLEKHM2, AP000347.4, CYP4F25P, ST6GALNAC6, PPP1R2P1, CFAP99, RP11-586K12.13, FAM86HP, RPS21P4, AGAP13P, CPLX3, MLLT1, WIZ, POLDIP2, RP11-343C2.7, KRTAP5-2, INTS1, LMAN1L, TBC1D9B, AC144568.4,
YPEL3, ANTXRL, RP11-848G14.2, HLA-DRB6, ZC3H4, RP11-96L14.7, AP3D1, CLEC20A, CYP4F2, RP11-250H24.2, RP11-335G20.7, PDZK1P1, SNX18P26, SORBS3, ESRRAP2, AC025263.3, SFTA2, ACKR5, APC2, FAM25A, DEFB109B, UOX, RP11-433C9.3, GS1-600G8.4, CEACAM20,
TBC1D10B, REG3A, RNASE7, UBE2Q2P16, GLUD1P6, GJB4, TRIM26BP, MRPL35P3, RP11-727A23.1, GIMD1, RP11-1223D19.2, PPP6R1, SIGLEC22P, CATSPERZ, NUP210P3, XXBAC-BPG32J3.20, HCG22, TMEM247, ABCB8, RP11-404P21.9, RP11-392E22.5, CTD-2285G11.1, FAM25BP, TICAM1, AC010547.9
